# n287285

Organism: Mus musculus
Source: miEAA, NPInter mature

microRNAs (15):
- mmu-miR-30a-5p
- mmu-miR-30c-5p
- mmu-miR-30e-5p
- mmu-miR-384-3p
- mmu-miR-6383
- mmu-miR-93-5p
- mmu-miR-20b-5p
- mmu-miR-30b-5p
- mmu-miR-379-5p
- mmu-miR-20a-5p
- mmu-miR-17-5p
- mmu-miR-106a-5p
- mmu-miR-411-3p
- mmu-miR-30d-5p
- mmu-miR-106b-5p
